# some die during immature adult stage

Organism: Drosophila melanogaster
Source: FlyBase phenotype annotations (phenotypic class, or the anatomical structure affected)
Aspect: phenotypic class

A phenotype of a population that is the death of some significant number of animals in that population as immature adults (after eclosion but before the end of adult stage A3 (FBdv:00006012)).

Genes whose perturbation gives this phenotype (39):
- l(1)adl2 (lethal (1) adult): l(1)adl2<1> (recessive, heat sensitive) PMID:17246331
- trn (tartan): trn<S002405a> (recessive) PMID:9409832
- l(1)rp2 (lethal (1) rp2): l(1)rp2<1> (recessive)
- rack (on-the-rack): rack<k15001> (recessive) PMID:7789767
- pros (prospero): pros<V13> (recessive) PMID:11486507; pros<V79> (recessive) PMID:11486507; pros<V3> (recessive) PMID:11486507
- l(1)adl13 (lethal (1) adl13): l(1)adl13<1> (recessive, heat sensitive)
- ds (dachsous): ds<52k> (recessive)
- hig (hikaru genki): hig<P1> (recessive) PMID:8461133
- Dsor1 (Downstream of raf1): Dsor1<XS520> (recessive) PMID:8722784
- Raf (Raf oncogene): Raf<1> (recessive) PMID:9136016; Raf<12> (recessive) PMID:8722784
- pch (parched): pch<2> (recessive); pch<3> (recessive); pch<1> (recessive); 1 more
- ash2 (absent, small, or homeotic discs 2): ash2<9> (recessive) PMID:8889525; ash2<7> (recessive, heat sensitive) PMID:8889525; ash2<3> (recessive) PMID:8889525; 2 more
- C15 (C15): C15<2> (recessive) PMID:15680373; C15<3> (recessive) PMID:15680373; C15<cll-dl92> (recessive) PMID:15733670
- TfAP-2 (Transcription factor AP-2): TfAP-2<2> (recessive) PMID:11262226; TfAP-2<19> (recessive) PMID:11262226; TfAP-2<13> (recessive) PMID:11262226; 13 more
- mtd (mustard): mtd<8> (recessive) PMID:10452850; mtd<5> (recessive) PMID:10452850
- SAK (Sak kinase): SAK<c06612> (recessive)
- l(4)102ABe (lethal (4) 102ABe): l(4)102ABe<1> (recessive) PMID:4208793; l(4)102ABe<1> (recessive)
- sktl (skittles): sktl<k02608> (recessive) PMID:7789767
- apb (apterblister): apb<1> (recessive)
- l(3)S104913b (lethal (3) S104913b): l(3)S104913b<S104913b> (recessive) PMID:9409831
- l(3)67BDh (lethal (3) 67BDh): l(3)67BDh<3> (recessive) PMID:3136051; l(3)67BDh<4> (recessive) PMID:3136051
- ap (apterous): ap<4> (recessive) PMID:12769946; ap<4> (recessive) PMID:8440351; ap<4> (recessive) PMID:28305056
- coq (coquilled): coq<2D> (recessive) PMID:1551578
- neb (nebbish): neb<k00802> (recessive) PMID:7789767
- Hr38 (Hormone receptor-like in 38): Hr38<43> (recessive) PMID:9649534; Hr38<g7> (recessive); Hr38<02306> (recessive) PMID:9649534; 4 more
- CycA (Cyclin A): CycA<S004623> (recessive) PMID:9409832; CycA<S004024> (recessive) PMID:9409832
- Mcm2 (Minichromosome maintenance 2): Mcm2<rL074> (recessive) PMID:7622035
- tws (twins): tws<55> (recessive) PMID:8050365; tws<59> (recessive) PMID:8050365
- Sod2 (Superoxide dismutase 2 (Mn)): Sod2<n283> (recessive)
- l(2)914: l(2)914<914> (recessive) PMID:16475980
- obx (obelix): obx<k08142> (recessive) PMID:7789767
- Antp (Antennapedia): Antp<1> (recessive) PMID:1350533
- l(1)17Ca (lethal (1) 17Ca): l(1)17Ca<1> (recessive) PMID:1551578
- Rdl (Resistant to dieldrin): Rdl<CB2> (recessive)
- l(1)G0455: l(1)G0455<G0455> (recessive)
- aop (anterior open): aop<pok-3> (recessive) PMID:1495974; aop<pok-1> (recessive) PMID:1495974; aop<pok-2> (recessive) PMID:1495974
- insc (inscuteable): insc<k02608> (recessive) PMID:7789767
- drd (drop dead): drd<W3> (recessive) PMID:18719404; drd<2> (recessive) PMID:17246331; drd<x4> (recessive) PMID:18719404; 6 more
- sra (sarah): sra<A108> (female)

Further genes annotated to more specific terms (1):
- CPT2 (Carnitine palmitoyltransferase 2)

Identifier: FBcv:0002051
Parent terms: is a increased mortality during development
Child terms with annotated genes: majority die during immature adult stage (1)
